Organism: Homo sapiens
Source: Harmonizome dataset HMDB Metabolites of Enzymes
Set type: metabolite
Association: protein-metabolite associations by manual literature curation
Measurement: association by literature curation

Genes (34):
- P4HB (prolyl 4-hydroxylase subunit beta)
- MTTP (microsomal triglyceride transfer protein)
- LIPG (lipase G, endothelial type)
- LIPC (lipase C, hepatic type)
- APOA1 (apolipoprotein A1)
- APOC3 (apolipoprotein C3)
- LPL (lipoprotein lipase)
- PNLIPRP2 (pancreatic lipase related protein 2 (gene/pseudogene))
- LIPF (lipase F, gastric type)
- CD36 (CD36 molecule (CD36 blood group))
- PNPLA4 (patatin like domain 4, phospholipase and triacylglycerol lipase)
- APOA5 (apolipoprotein A5)
- CPT1B (carnitine palmitoyltransferase 1B)
- SLC27A1 (solute carrier family 27 member 1)
- MOGAT2 (monoacylglycerol O-acyltransferase 2)
- LIPA (lipase A, lysosomal acid type)
- CES1 (carboxylesterase 1)
- CPT1A (carnitine palmitoyltransferase 1A)
- MGLL (monoglyceride lipase)
- APOA4 (apolipoprotein A4)
- CPT2 (carnitine palmitoyltransferase 2)
- PNLIP (pancreatic lipase)
- MOGAT3 (monoacylglycerol O-acyltransferase 3)
- APOB (apolipoprotein B)
- MOGAT1 (monoacylglycerol O-acyltransferase 1)
- PLB1 (phospholipase B1)
- LIPE (lipase E, hormone sensitive type)
- CETP (cholesteryl ester transfer protein)
- CEL (carboxyl ester lipase)
- PNLIPRP1 (pancreatic lipase related protein 1)
- DGAT1 (diacylglycerol O-acyltransferase 1)
- DGAT2 (diacylglycerol O-acyltransferase 2)
- PNPLA3 (patatin like domain 3, 1-acylglycerol-3-phosphate O-acyltransferase)
- APOE (apolipoprotein E)

Gene set: TG(20:3n6/16:0/22:6(4Z,7Z,10Z,13Z,16Z,19Z))
Link: http://www.hmdb.ca/metabolites/HMDB53687
